Organism: Homo sapiens
Source: Enrichr library DSigDB
Set type: genes related to a drug: targets, kinase assay hits, perturbation signatures and literature links
Resource: http://tanlab.ucdenver.edu/DSigDB/DSigDBv1.0/

Genes (106):
ABCB1, ABCC1, ADAM10, ADAM17, AHR, AKT1, ALOX12, AR, ARNT, ATM, B3GALT5, BAX, BBC3, BCL2, BCL2L1, CASP3, CASP9, CCL5, CCN5, CCNB1, CDK1, CDKN1A, CDKN2C, CFTR, CHRM1,
CHUK, CRP, CSF2, CTDSP1, CYCS, CYP19A1, CYP1A1, CYP1A2, CYP1B1, CYP2C9, CYP2D6, CYP3A4, DIO2, ESR1, ESR2, FBP1, FOS, GADD45B, GCLC, GREB1, GSK3B, GSTA1, GSTP1, H2AX, HBB,
HGF, HIF1A, HPGD, HSD17B10, ICAM1, IL1B, IL4, IL5, IL6, JUN, KMT2A, MAPK1, MAPK3, MAPT, MET, MT2A, MUC5AC, NCOA3, NFE2L2, NFKBIA, NOS2, NR1I2, NR1I3, NR3C1, PAFAH1B3,
PGR, PIM2, POLH, POLI, POU5F1, PPARG, PPARGC1A, PSCA, PTGS2, RACGAP1, RPA3, SFN, SLC2A1, STAT2, STK16, TFAM, TFF1, TGFA, TNF, TP53, TP53I3, TP63, TP73, UCP3, UGT1A1,
UGT1A10, UGT1A3, UGT1A7, UGT1A8, UGT1A9, UTRN

Gene set: kaempferol CTD 00000297
